GO term: positive regulation of receptor catabolic process
Species: Rattus norvegicus
Database: Gene Ontology annotations
Description: Any process that activates or increases the frequency, rate or extent of receptor catabolic process.
Identifier: GO:2000646
Synonyms: positive regulation of receptor breakdown; positive regulation of receptor catabolism; positive regulation of receptor degradation
Parent terms: is a positive regulation of catabolic process; is a positive regulation of macromolecule metabolic process; is a regulation of receptor catabolic process
Regulates: positively regulates receptor catabolic process
Child terms with annotated genes: positive regulation of low-density lipoprotein particle receptor catabolic process (3)
Aspect: biological process
Evidence codes: IEA electronic annotation; IMP mutant phenotype; ISO sequence orthology

Genes annotated directly (6):
- Dtx3l (deltex E3 ubiquitin ligase 3L): involved in, IEA; ISO
- Git1 (GIT ArfGAP 1): involved in, IMP PMID:18523162
- Hamp (hepcidin antimicrobial peptide): involved in, ISO
- Itch (itchy E3 ubiquitin protein ligase): involved in, IEA; ISO
- Laptm5 (lysosomal protein transmembrane 5): involved in, ISO
- Ptpn1 (protein tyrosine phosphatase, non-receptor type 1): involved in, IEA; ISO

Further genes annotated to more specific terms (3):
Abca2, Apoe, Pcsk9
